TG(20:3(5Z,8Z,11Z)/24:0/18:3(9Z,12Z,15Z))
Homo sapiens, Harmonizome dataset HMDB Metabolites of Enzymes

Link: http://www.hmdb.ca/metabolites/HMDB50988
Set type: metabolite
Association: protein-metabolite associations by manual literature curation
Measurement: association by literature curation

Genes (34):
- SLC27A1 (solute carrier family 27 member 1)
- PNPLA3 (patatin like domain 3, 1-acylglycerol-3-phosphate O-acyltransferase)
- DGAT1 (diacylglycerol O-acyltransferase 1)
- LIPC (lipase C, hepatic type)
- APOA5 (apolipoprotein A5)
- CD36 (CD36 molecule (CD36 blood group))
- PNLIP (pancreatic lipase)
- CEL (carboxyl ester lipase)
- APOE (apolipoprotein E)
- LIPG (lipase G, endothelial type)
- MTTP (microsomal triglyceride transfer protein)
- CES1 (carboxylesterase 1)
- APOC3 (apolipoprotein C3)
- MOGAT1 (monoacylglycerol O-acyltransferase 1)
- MOGAT2 (monoacylglycerol O-acyltransferase 2)
- PNLIPRP2 (pancreatic lipase related protein 2 (gene/pseudogene))
- APOA4 (apolipoprotein A4)
- PNLIPRP1 (pancreatic lipase related protein 1)
- LPL (lipoprotein lipase)
- P4HB (prolyl 4-hydroxylase subunit beta)
- LIPF (lipase F, gastric type)
- MOGAT3 (monoacylglycerol O-acyltransferase 3)
- CETP (cholesteryl ester transfer protein)
- CPT2 (carnitine palmitoyltransferase 2)
- CPT1B (carnitine palmitoyltransferase 1B)
- LIPE (lipase E, hormone sensitive type)
- CPT1A (carnitine palmitoyltransferase 1A)
- APOB (apolipoprotein B)
- DGAT2 (diacylglycerol O-acyltransferase 2)
- MGLL (monoglyceride lipase)
- LIPA (lipase A, lysosomal acid type)
- PNPLA4 (patatin like domain 4, phospholipase and triacylglycerol lipase)
- PLB1 (phospholipase B1)
- APOA1 (apolipoprotein A1)
